GO term: response to potassium ion
Species: Rattus norvegicus
Database: Gene Ontology annotations
Description: Any process that results in a change in state or activity of a cell or an organism (in terms of movement, secretion, enzyme production, gene expression, etc.) as a result of a potassium ion stimulus.
Identifier: GO:0035864
Synonyms: response to K+ ion; response to potassium
Parent terms: is a response to metal ion
Child terms with annotated genes: cellular response to potassium ion (23)
Aspect: biological process
Evidence codes: IEP expression pattern; ISO sequence orthology

Genes annotated directly (12):
- Clu (clusterin): involved in, IEP PMID:12782389
- Kmt2a (lysine methyltransferase 2A): involved in, IEP PMID:20211609
- Kcnj1 (potassium inwardly-rectifying channel, subfamily J, member 1): involved in, IEP PMID:20702602
- Slc26a5 (solute carrier family 26 member 5): involved in, IEP PMID:21624428
- Adamts13 (ADAM metallopeptidase with thrombospondin type 1 motif, 13): involved in, IEP PMID:17804457
- Bdnf (brain-derived neurotrophic factor): involved in, IEP PMID:11007900
- Slc34a1 (solute carrier family 34 member 1): involved in, IEP PMID:19493963
- Gnrh1 (gonadotropin releasing hormone 1): involved in, IEP PMID:3282935
- Atp1a2 (ATPase Na+/K+ transporting subunit alpha 2): acts upstream of or within, ISO
- Kcnc1 (potassium voltage-gated channel subfamily C member 1): involved in, IEP PMID:9526005
- Atp1a3 (ATPase Na+/K+ transporting subunit alpha 3): acts upstream of or within, ISO
- Abcc9 (ATP binding cassette subfamily C member 9): acts upstream of or within, ISO

Further genes annotated to more specific terms (21):
Acta1 Cacna1h Crhbp Cyp11b2 Cyp11b3 Dlg2 Dlg4 Fmr1 Hnrnpa1 Hsf1 Kcnj10 Mecp2 Mylk Nek7 Nptx1 Nrg1 Ppargc1a Serpine1 Slc12a2 Sod1 Stk39
